# mitochondrial magnesium ion transmembrane transport

Organism: Macaca mulatta
Source: Gene Ontology annotations
Aspect: biological process
Evidence codes: IBA biological aspect of ancestor; IEA electronic annotation

The process in which a magnesium ion (Mg2+) is transported across a mitochondrial membrane, into or out of the mitochondrion.

Genes annotated directly (2):
- MRS2 (magnesium transporter MRS2): involved in, IBA; IEA
- SLC41A3 (solute carrier family 41 member 3): involved in, IEA

Identifier: GO:0045016
Parent terms: is a magnesium ion transmembrane transport
